# HIF1A (hypoxia inducible factor 1 subunit alpha)

Organism: Homo sapiens
Source: ChEA3 tissue library, liver
Content: genes co-expressed with the factor in samples of this tissue

Co-expressed genes (300):
HTR5A, IGKV1OR-3, RP11-203P23.2, RP11-331H2.4, FNDC3CP, HTR1B, MGARP, ESM1, OR2BH1P, RP11-355I22.8, IGKV1OR-2, CCDC190, RP11-295P22.2, NXPE2P1, COL13A1, RP11-46D6.5, PLAT, DPYSL4, RP11-348M3.6, HHIP, RP11-460B17.1, NLGN1, MT3, FRMPD4, PFKP,
ANKRD1, PROCR, PPATP2, ZNF355P, RP6-191P20.3, TUBB6, AK3P4, MCAM, NAMPTP2, RP11-298A10.2, TAS2R8, NFU1P2, KCNAB1, ARHGAP29, ECSCR, BEND5, GBE1, PNMA2, PTX3, SNX2P2, SPACDR, CD59, CLDN11, CDH5, CAV1,
CCIN, OR6C64P, OR7E2P, RP11-564P9.1, NUTM1, PCDH10, POFUT4, EFEMP1, OSBPL9P1, SEMA3F, PLXNA2, KLHL4, MYO5A, AP005901.1, PLOD2, PPP1R14BP3, ZDHHC13, CCNG2P1, ARSJ, RP11-561N12.5, BMX, TRIM64EP, GUCA1A, CD9, BMAL2,
ARHGAP24, TCEAL4P1, CCNA1, RP11-529A4.9, RGS5, RP11-186O14.7, INSYN2B, THBS1, GS1-214D18.3, RPL30P16, RP11-172C16.4, DUTP5, CRIM1, ADTRP, RP11-359H3.4, SLC2AXP1, HSPA12B, EHD4, ELAPOR2, CRYBG3, CAVIN1, MMD2, MSMP, MFRP, GLTP,
ZNF470, GALNT8, ODAD2, CYP26C1, RP11-178H8.3, DNASE1L1, CTB-161J7.1, ICAM2, MYCT1, SMURF2, PPM1F, NOS3, CCN2, RASSF2, STEAP1B, SERPINE1, SNCB, SASH1, TNPO1P2, RP11-460N11.2, ADGRL4, PGM2, SETP6, PREX2, HSPD1P16,
CDC50A, PUDPP3, GSDMC, SPOCK1, RP11-180I4.1, AC006326.3, KSR2, ACVRL1, GALNT1, LATS2, UBA6, KIAA1549L, R3HDM2P1, BTBD10, RP11-447H19.3, AFAP1L1, RP11-361M10.4, POGLUT3, RP11-501H19.2, CH17-296N19.1, DHH, ECE1, RP11-57K17.1, CLIC4, TEK,
TIE1, NUDCD1, PTGFRN, CACNA2D1, RP11-101E3.5, RP11-1H8.1, ABCA3, FEZ2, SHROOM4, ERAP2, DPYSL2, RP11-252O18.3, DDHD2, SLC8A2, RP11-129G17.2, AXL, PKIA, CTXN2, CTB-179I1.1, IFNE, AJ239321.3, RP11-347C12.8, ITGA5, DDX50, CCNYL3,
ARFGEF3, EPHA5, MMRN2, RP11-142L4.2, DNAH8, IQCJ-SCHIP1, RP11-25J3.2, GAPDHP59, ARHGDIG, RP5-1046G13.2, NIM1K, CLEC14A, TNFRSF10D, NFE2L3, PRB1, RELL1, RRM2B, AC018712.2, OR5AU1, CEP170, NRIP3, HOMER1, ASIC2, SWAP70, NALCN,
LAMA4, CAPN2, AC000078.5, IFNA16, MSN, OR6C76, ZP1, PAM, BNIP3P4, NYAP1, POLR3G, SRPX2, SRGN, SNTB2, EEF1A1, GNG12, SLC32A1, EPB41L3, RP11-369J21.11, EDN1, FBLIM1, AC006499.1, ERCC2, RAP2A, RP11-331F4.4,
NUP58, RP11-301G23.1, ANKRD50, APLN, PPFIA4, SLFN12, SEC11B, SNAPC3, RPL31P60, SLIT2, ARL6, FGD5, FAR2, PTTG1IP, PRELID3BP7, IFNA2, HMGA1P7, CNTNAP1, RIMS1, STK32B, CUL4B, ABHD17AP5, FLNB, VN1R3, BHLHE41,
AC092664.1, TNPO1, RGS4, RP3-455E7.1, ISM2, MTHFD1L, TPM4, ARHGAP31, AB019441.29, LSM11, CCDC81, RP11-113D19.9, RP11-187C18.3, ST6GALNAC3, PRSS23, BLID, RP13-140E4.1, SLFN11, EIF2S3B, RP11-60E8.3, SLC4A7, TLR4, RPSAP52, NMT2, ZDHHC2,
DLEC1P1, TRPC4, KCTD12, TLCD3A, RP11-111F5.2, MMRN1, YBX3P1, ATL3, CNTNAP3, ARHGAP22, WDFY1, GRIK5, APBB2, CEP55, NEGR1, C8orf48, INTS13, PTPN14, MYEF2, UBTFL1, COL8A2, RP11-613H2.3, TNFSF4, TNFSF18, SLC24A5
